HP_CAMPTOCORMIA
Homo sapiens, MSigDB 2026.2.Hs, Human Phenotype Ontology

Camptocormia. An abnormal forward-flexed posture e.g. forward flexion of the spine, which is noticeable when standing or walking but disappears when lying down. It is becoming an increasingly recognized feature of Parkinson's disease and dystonic disorders. [https://orcid.org/0009-0006-4530-3154]

Exact source: HP:0100595

Members (13):
ADCY5, COQ2, DNMT3B, DUX4, DUX4L1, FRG1, HSPB8, PHKA1, PHKG1, PPFIA3, RAB32, SLC30A9, SMCHD1
